# PARVA

Organism: Homo sapiens
Source: Enrichr library BioPlex 2017
Set type: proteins that physically interact with the named protein or belong to its complex
Resource: http://bioplex.hms.harvard.edu/

Genes (11):
MOCOS, PARVB, LPXN, RSU1, CCNB1, GCA, IQGAP1, ILK, VPS11, LIMS1, DDX47
